Organism: Caenorhabditis elegans
Source: WormEnrichr library GO Molecular Function AutoRIF Predicted zscore
Set type: genes predicted for the term from their co-expression with genes already linked to it

Genes (200):
abts-3, acy-1, acy-3, aex-3, alg-1, apa-2, apl-1, atgp-1, B0198.3, bam-2, blmp-1, bug-1, C02B10.3, C11E4.6, C34F6.10, camt-1, cca-1, ccb-1, cdh-1, cdk-14, ceh-18, cfi-1, che-3, ckr-2, clip-1,
cpna-5, ctbp-1, daf-5, deb-1, dep-1, dgk-1, dip-2, dlk-1, dnbp-1, dyc-1, dys-1, egl-10, egl-15, egl-19, egl-2, egl-30, egl-44, egl-8, ephx-1, exc-5, exc-7, F10G8.8, F26F12.3, F28C1.3, F28E10.1,
F32B5.7, F33G12.6, F42C5.9, F43B10.1, F54E4.3, feh-1, fln-2, fmil-1, frm-3, frm-7, gar-3, gbb-1, gei-1, gfrl-1, gid-2, gpb-1, H10E21.5, H11E01.3, hda-4, hif-1, hlb-1, hlh-30, inx-1, ist-1, jac-1,
jmjd-3.1, jph-1, K05F1.6, K09F5.6, kcc-2, kin-1, kin-2, kin-29, kin-36, klc-2, klp-4, ldb-1, lec-3, lev-10, lgc-39, lin-14, lin-59, M02E1.1, madd-2, mca-2, mig-39, miz-1, mlk-1, mpz-1, mrp-1,
ncx-2, nep-2, nep-21, nhr-1, nhr-3, nlg-1, nlr-1, nrx-1, olrn-1, pac-1, par-1, pat-12, pat-2, pef-1, pitp-1, pkc-1, plc-1, plx-2, pry-1, ptl-1, ptp-1, ptp-3, qui-1, rbc-1, rga-5,
rgs-6, rhgf-1, rig-3, rpm-1, rpy-1, saeg-1, scd-1, sem-4, shn-1, slo-1, sma-9, soc-2, sorb-1, spc-1, spv-1, sup-12, sup-37, syd-1, syg-1, T13H5.1, T14B1.1, T23F2.2, T28D6.4, tag-278, tax-6,
tmc-1, tmc-2, tmem-24, tom-1, tpa-1, tub-2, twk-2, uig-1, unc-1, unc-10, unc-103, unc-13, unc-14, unc-16, unc-18, unc-2, unc-33, unc-36, unc-41, unc-43, unc-44, unc-49, unc-51, unc-53, unc-64,
unc-68, unc-7, unc-70, unc-73, unc-79, unc-80, unc-82, unc-83, unc-9, vab-10, W03G11.4, W05F2.4, W06H8.6, wdfy-3, wdr-62, Y43F8C.3, Y47A7.2, Y54G2A.26, Y64G10A.7, zag-1, ZC190.4, zfh-2, zfp-1, ZK287.1, zoo-1

Set: SH3 domain binding (GO:0017124)
